# neurodevelopmental disorder with spastic paraplegia and microcephaly

Organism: Saccharomyces cerevisiae S288C
Source: Alliance of Genome Resources disease annotations
Evidence codes: IEA electronic annotation

An amino acid metabolic disorder characterized delayed psychomotor development with delayed walking, moderately to severely impaired intellectual development, and poor or absent speech that has material basis in homozygous or compound heterozygous mutation in the GPT2 gene on chromosome 16q11.2. Postnatal microcephaly and spastic paraplegia are also common.

Associated genes (2):
- ALT1 (alanine transaminase ALT1): implicated via orthology, IEA based on GPT2 (Hsa)
- ALT2 (alanine transaminase ALT2): implicated via orthology, IEA based on GPT2 (Hsa)

Identifier: DOID:0070542
Synonyms: autosomal recessive mental retardation 49; glutamate pyruvate transaminase 2 deficiency; GPT2 deficiency; GPT2-RELATED CONDITION; GPT2-RELATED NEURODEVELOPMENTAL DISORDER; MRT49
Parent terms: is a autosomal recessive intellectual developmental disorder; is a amino acid metabolic disorder
